Disease: schizotypal personality disorder
Species: Mus musculus
Database: Alliance of Genome Resources disease annotations
Description: A personality disorder that involves a need for social isolation, anxiety in social situations, odd behavior and thinking, and often unconventional beliefs.
Identifier: DOID:10646
Synonyms: Borderline Schizophrenia; Incipient Schizophrenia; Incipient Schizophrenias; Latent Schizophrenia; Latent Schizophrenias; Pseudoneurotic Schizophrenia
Parent terms: is a personality disorder
Evidence codes: IEA electronic annotation

Associated genes (1):
- Ager (advanced glycosylation end product-specific receptor): implicated via orthology, IEA based on AGER (Hsa)
